Organism: Homo sapiens
Source: Enrichr library lncHUB lncRNA Co-Expression
Set type: genes whose expression correlates most with the named gene across public RNA-seq samples
Resource: https://amp.pharm.mssm.edu/lnchub/

Genes (100):
KIF3A, KIDINS220, MAPT, DNER, SCN3A, ADGRB3, C14orf132, GRID2, LRRTM2, TNR, NRXN1, CLASP2, NCAM2, UNC79, TCF12, CADM2, SYT11, PHYHIPL, GRIK2, KIF1B, LHFPL4, LRRTM3, NCAM1, FAM168A, ZDHHC22,
ELAVL3, GALNT13, CTNND2, DNAJC18, GNAO1, SHISA7, KCND2, CSRNP3, PCDH15, SCAMP5, RTN3, DENND5A, GRIA2, NOVA2, GRIK4, GPM6A, DPP6, DSCAM, RFTN2, TSPYL4, NOVA1, ASTN1, NRXN2, MTCL3, CDH10,
OPHN1, GRIA3, NAP1L3, OLIG2, DGKB, CACNG2, SEPTIN3, GRIA4, LRRC4C, ARHGEF9, TMOD2, SCG3, FRMPD3, SEZ6L, MYT1, RUFY3, LASP1NB, LSAMP, CXXC4, WDR17, DNM3, BCAN, FXYD6, DSCAML1, ABAT,
NALCN, ADGRL3, ZEB1, ADAM22, CDH20, MAP2, SALL2, THRA, KBTBD6, CRMP1, CNTN1, RBSN, APC2, RAB39B, RAP2A, SCD5, TRIM23, QKI, ATCAY, ZNF25, GPR158, KIAA0408, APC, FAM171B, LHFPL3

Gene set: CXXC4-AS1
